microRNA set: CUGAUUU
Species: Sus scrofa
Database: miEAA, miRBase Seed family mature

microRNAs (1):
- ssc-miR-29a-5p
